# pheromone receptor activity

Organism: Mus musculus
Source: Gene Ontology annotations
Aspect: molecular function
Evidence codes: IEA electronic annotation; IGI genetic interaction; ISS sequence or structural similarity

Combining with a pheromone to initiate a change in cell activity. A pheromone is a substance used in olfactory communication between organisms of the same species eliciting a change in sexual or social behavior.

Genes annotated directly (81):
- Vmn1r16 (vomeronasal 1 receptor 16): enables, IEA; ISS PMID:11802169
- Vmn1r17 (vomeronasal 1 receptor 17): enables, IEA; ISS PMID:11802169
- Vmn1r18 (vomeronasal 1 receptor 18): enables, IEA; ISS PMID:11802169
- Vmn1r185 (vomeronasal 1 receptor 185): enables, IEA; ISS PMID:11802169
- Vmn1r188 (vomeronasal 1 receptor 188): enables, IEA; ISS PMID:11802169
- Vmn1r189 (vomeronasal 1 receptor 189): enables, IEA; ISS PMID:11802169
- Vmn1r19 (vomeronasal 1 receptor 19): enables, IEA; ISS PMID:11802169
- Vmn1r191 (vomeronasal 1 receptor 191): enables, IEA; ISS PMID:11802169
- Vmn1r192 (vomeronasal 1 receptor 192): enables, IEA; ISS PMID:11802169
- Vmn1r193 (vomeronasal 1 receptor 193): enables, IEA; ISS PMID:11802169
- Vmn1r195 (vomeronasal 1 receptor 195): enables, IEA; ISS PMID:11802169
- Vmn1r196 (vomeronasal 1 receptor 196): enables, IEA; ISS PMID:11802169
- Vmn1r197 (vomeronasal 1 receptor 197): enables, IEA; ISS PMID:11802169
- Vmn1r198 (vomeronasal 1 receptor 198): enables, IEA; ISS PMID:11802169
- Vmn1r199 (vomeronasal 1 receptor 199): enables, IEA; ISS PMID:11802169
- Vmn1r200 (vomeronasal 1 receptor 200): enables, IEA; ISS PMID:11802169
- Vmn1r201 (vomeronasal 1 receptor 201): enables, IEA; ISS PMID:11802169
- Vmn1r202 (vomeronasal 1 receptor 202): enables, IEA; ISS PMID:11802169
- Vmn1r203 (vomeronasal 1 receptor 203): enables, IEA; ISS PMID:11802169
- Vmn1r205 (vomeronasal 1 receptor 205): enables, IEA; ISS PMID:11802169
- Vmn1r206 (vomeronasal 1 receptor 206): enables, IEA; ISS PMID:11802169
- Vmn1r208 (vomeronasal 1 receptor 208): enables, IEA; ISS PMID:11802169
- Vmn1r21 (vomeronasal 1 receptor 21): enables, IEA; ISS PMID:11802169
- Vmn1r210 (vomeronasal 1 receptor 210): enables, IEA; ISS PMID:11802169
- Vmn1r211 (vomeronasal 1 receptor 211): enables, IEA; ISS PMID:11802169
- Vmn1r212 (vomeronasal 1 receptor 212): enables, IEA; ISS PMID:11802169
- Vmn1r213 (vomeronasal 1 receptor 213): enables, IEA; ISS PMID:11802169
- Vmn1r214 (vomeronasal 1 receptor 214): enables, IEA; ISS PMID:11802169
- Vmn1r215 (vomeronasal 1 receptor 215): enables, IEA; ISS PMID:11802169
- Vmn1r217 (vomeronasal 1 receptor 217): enables, IEA; ISS PMID:11802169
- Vmn1r218 (vomeronasal 1 receptor 218): enables, IEA; ISS PMID:11802169
- Vmn1r219 (vomeronasal 1 receptor 219): enables, IEA; ISS PMID:11802169
- Vmn1r22 (vomeronasal 1 receptor 22): enables, IEA; ISS PMID:11802169
- Vmn1r220 (vomeronasal 1 receptor 220): enables, IEA; ISS PMID:11802169
- Vmn1r222 (vomeronasal 1 receptor 222): enables, IEA; ISS PMID:11802169
- Vmn1r225 (vomeronasal 1 receptor 225): enables, IEA; ISS PMID:11802169
- Vmn1r226 (vomeronasal 1 receptor 226): enables, IEA; ISS PMID:11802169
- Vmn1r227 (vomeronasal 1 receptor 227): enables, IEA; ISS PMID:11802169
- Vmn1r228 (vomeronasal 1 receptor 228): enables, IEA; ISS PMID:11802169
- Vmn1r229 (vomeronasal 1 receptor 229): enables, IEA; ISS PMID:11802169
- Vmn1r23 (vomeronasal 1 receptor 23): enables, IEA; ISS PMID:11802169
- Vmn1r230 (vomeronasal 1 receptor 230): enables, IEA; ISS PMID:11802169
- Vmn1r231 (vomeronasal 1 receptor 231): enables, IEA; ISS PMID:11802169
- Vmn1r232 (vomeronasal 1 receptor 232): enables, IEA; ISS PMID:11802169
- Vmn1r233 (vomeronasal 1 receptor 233): enables, IEA; ISS PMID:11802169
- Vmn1r234 (vomeronasal 1 receptor 234): enables, IEA; ISS PMID:11802169
- Vmn1r235 (vomeronasal 1 receptor 235): enables, IEA; ISS PMID:11802169
- Vmn1r236 (vomeronasal 1 receptor 236): enables, IEA; ISS PMID:11802169
- Vmn1r237 (vomeronasal 1 receptor 237): enables, IEA; ISS PMID:11802169
- Vmn1r24 (vomeronasal 1 receptor 24): enables, IEA; ISS PMID:11802169
- Vmn1r26 (vomeronasal 1 receptor 26): enables, IEA; ISS PMID:11802169
- Vmn1r27 (vomeronasal 1 receptor 27): enables, IEA; ISS PMID:11802169
- Vmn1r28 (vomeronasal 1 receptor 28): enables, IEA; ISS PMID:11802169
- Vmn1r30 (vomeronasal 1 receptor 30): enables, IEA; ISS PMID:11802169
- Vmn1r32 (vomeronasal 1 receptor 32): enables, IEA; ISS PMID:11802169
- Vmn1r33 (vomeronasal 1 receptor 33): enables, IEA; ISS PMID:11802169
- Vmn1r35 (vomeronasal 1 receptor 35): enables, IEA; ISS PMID:11802169
- Vmn1r36 (vomeronasal 1 receptor 36): enables, IEA; ISS PMID:11802169
- Vmn1r38 (vomeronasal 1 receptor 38): enables, IEA; ISS PMID:11802169
- Vmn1r4 (vomeronasal 1 receptor 4): enables, IEA; ISS PMID:11802169
- Vmn1r5 (vomeronasal 1 receptor 5): enables, IEA; ISS PMID:11802169
- Vmn1r6 (vomeronasal 1 receptor 6): enables, IEA; ISS PMID:11802169
- Vmn1r66 (vomeronasal 1 receptor 66): enables, IEA; ISS PMID:11802169
- Vmn1r67 (vomeronasal 1 receptor 67): enables, IEA; ISS PMID:11802169
- Vmn1r7 (vomeronasal 1 receptor 7): enables, IEA; ISS PMID:11802169
- Vmn1r70 (vomeronasal 1 receptor 70): enables, IEA; ISS PMID:11802169
- Vmn1r73 (vomeronasal 1 receptor 73): enables, IEA; ISS PMID:11802169
- Vmn1r74 (vomeronasal 1 receptor 74): enables, IEA; ISS PMID:11802169
- Vmn1r75 (vomeronasal 1 receptor 75): enables, IEA; ISS PMID:11802169
- Vmn1r76 (vomeronasal 1 receptor 76): enables, IEA; ISS PMID:11802169
- Vmn1r78 (vomeronasal 1 receptor 78): enables, IEA; ISS PMID:11802169
- Vmn1r8 (vomeronasal 1 receptor 8): enables, IEA; ISS PMID:11802169
- Vmn1r80 (vomeronasal 1 receptor 80): enables, IEA; ISS PMID:11802169
- Vmn1r81 (vomeronasal 1 receptor 81): enables, IEA; ISS PMID:11802169
- Vmn1r82 (vomeronasal 1 receptor 82): enables, IEA; ISS PMID:11802169
- Vmn1r83 (vomeronasal 1 receptor 83): enables, IEA; ISS PMID:11802169
- Vmn1r84 (vomeronasal 1 receptor 84): enables, IEA; ISS PMID:11802169
- Vmn1r87 (vomeronasal 1 receptor 87): enables, IEA; ISS PMID:11802169
- Vmn1r89 (vomeronasal 1 receptor 89): enables, IEA; ISS PMID:11802169
- Vmn1r9 (vomeronasal 1 receptor 9): enables, IEA; ISS PMID:11802169
- Vmn2r116 (vomeronasal 2, receptor 116): enables, IGI with Esp1 PMID:20596023

Genes annotated directly: enables, IEA (110):
V1ra8, Vmn1r1, Vmn1r10, Vmn1r101, Vmn1r103, Vmn1r104, Vmn1r11, Vmn1r112, Vmn1r113, Vmn1r114, Vmn1r115, Vmn1r116, Vmn1r117, Vmn1r118, Vmn1r119, Vmn1r12, Vmn1r120, Vmn1r121, Vmn1r122, Vmn1r123, Vmn1r124, Vmn1r125, Vmn1r126, Vmn1r127, Vmn1r128,
Vmn1r129, Vmn1r13, Vmn1r14, Vmn1r142, Vmn1r149, Vmn1r15, Vmn1r151, Vmn1r152, Vmn1r157, Vmn1r158, Vmn1r159, Vmn1r160, Vmn1r167, Vmn1r168, Vmn1r169, Vmn1r170, Vmn1r171, Vmn1r172, Vmn1r173, Vmn1r174, Vmn1r175, Vmn1r176, Vmn1r177, Vmn1r178, Vmn1r179,
Vmn1r180, Vmn1r181, Vmn1r183, Vmn1r184, Vmn1r194, Vmn1r2, Vmn1r20, Vmn1r204, Vmn1r207, Vmn1r209, Vmn1r221, Vmn1r223, Vmn1r224, Vmn1r238, Vmn1r25, Vmn1r257, Vmn1r29, Vmn1r3, Vmn1r31, Vmn1r34, Vmn1r37, Vmn1r39, Vmn1r40, Vmn1r41, Vmn1r42,
Vmn1r43, Vmn1r44, Vmn1r45, Vmn1r46, Vmn1r47, Vmn1r48, Vmn1r49, Vmn1r50, Vmn1r51, Vmn1r52, Vmn1r53, Vmn1r54, Vmn1r55, Vmn1r56, Vmn1r57, Vmn1r58, Vmn1r59, Vmn1r60, Vmn1r61, Vmn1r62, Vmn1r63, Vmn1r64, Vmn1r65, Vmn1r68, Vmn1r69,
Vmn1r71, Vmn1r72, Vmn1r77, Vmn1r79, Vmn1r85, Vmn1r86, Vmn1r88, Vmn1r90, Vmn1r91, Vmn1r94

Identifier: GO:0016503
Parent terms: is a G protein-coupled receptor activity
